Organism: Saccharomyces cerevisiae S288C
Source: Gene Ontology annotations
Aspect: molecular function
Evidence codes: IBA biological aspect of ancestor; IDA direct assay; IEA electronic annotation; RCA reviewed computational analysis

Genes annotated directly (1):
- POT1: enables, IDA PMID:7754706; IEA; IBA; RCA (part of fatty acid oxidation; occurs in cytosol; has input 3-oxo-fatty acyl-CoA; has input coenzyme A(4-); has output acetyl-CoA(4-))

Further genes annotated to more specific terms (1):
ERG10

GO term: acetyl-CoA C-acyltransferase activity
Catalysis of the reaction: acyl-CoA + acetyl-CoA = CoA + 3-oxoacyl-CoA.
Identifier: GO:0003988
Synonyms: 2-keto-acyl thiolase activity; 3-ketoacyl coenzyme A thiolase activity; 3-ketoacyl-CoA thiolase activity; 3-ketothiolase activity; acetoacetyl-CoA beta-ketothiolase activity; acetyl-CoA acyltransferase activity
Parent terms: is a acyltransferase activity, transferring groups other than amino-acyl groups
Child terms with annotated genes: acetyl-CoA C-acetyltransferase activity (1)
